# GO0006098 pentose phosphate shunt

Organism: Mus musculus
Source: miEAA, miRWalk GO mature

microRNAs (2):
mmu-let-7b-5p, mmu-miR-7b-5p
